Organism: Homo sapiens
Source: MSigDB 2026.2.Hs, KEGG MEDICUS pathways

Members (6):
ABAT, GLUL, SLC38A3, SLC38A5, SLC6A11, SLC6A13

Set: KEGG_MEDICUS_REFERENCE_GABA_METABOLISM_AND_TRANSPORT_IN_GLIA
Pathway Definition from KEGG: GABA(extracellular) -- GAT2/3 -> GABA(cyto) -- ABAT -> Succinate -> Glutamate -- GLUL -> Glutamine(cyto) -- SNAT3/5 -> Glutamine(extracellular). GABA metabolism and transport in glia. Pathway ID: N01892. Pathway type: Reference. Pathway class: nt06544 Neuroactive ligand signaling.
Exact source: N01892
